Organism: Homo sapiens
Source: Harmonizome dataset GeneRIF Biological Term Annotations
Set type: biological term
Association: gene-biological term associations from literature-supported statements describing functions of genes
Measurement: association by literature curation

Genes (11):
ALDH1A1, BCL2, BIRC5, HPSE, MIR21, MIR31, MUC4, NFKB1, PYCARD, TIMP1, XIAP

Set: paca2
